IL 24 Signaling Pathway WP5413
Homo sapiens, Enrichr library WikiPathway 2023 Human

Set type: genes taking part in a curated pathway
Resource: https://www.wikipathways.org/

Genes (232):
VEGFD, LORICRIN, RB1, S100A2, MMP2, BRCA2, CDC25A, KRT1, RELA, TNFRSF1B, PTK2, ERN1, IL12A, ABCG2, MICA, PRKACA, TRAF2, MKI67, PIK3CA, ITGA2B, HSP90AA1, EIF2AK3, PTEN, EEF1E1, FBP1,
CENPA, TXN, GZMB, EGFR, PARP1, IKBKG, FZD1, ITGAM, CD36, MT-CO2, ODC1, TWIST1, HOXA9, ATF4, NOS2, CDK2, MMP14, SPRYD4, APC, PRF1, BAK1, CASP9, ATG5, CHEK2, STAT3,
HLA-C, CCND1, CDKN1A, PRKG1, GADD45G, TLR3, VEGFC, AKT1, EIF4G1, CD44, PDGFB, AP3S1, CD82, MFN2, CASP4, CYP11B2, MYC, CASP7, MAPK3, PPP2CB, CDKN2B, NDUFA13, PIK3R1, TOP2A, TNF,
FAS, KEAP1, SIGMAR1, DSTN, BECN1, IRF1, MAP3K14, MEIS1, HSPB1, CD1A, IL24, MCL1, COL6A2, CASP3, CDK1, KRT14, KDR, EIF2S1, MTOR, PARK7, HSPE1, BAD, MME, MVD, SOX2,
CDKN1B, PMAIP1, PPP1R15A, PDGFRA, BBC3, VCAM1, MST1, H2AX, ILK, TXNRD1, CTNNB1, TRADD, HSP90B1, CD14, PRKAA1, ITGB4, HSPA5, PTPRC, FASLG, MICB, CDH1, NFKBIA, TGFB1, TMBIM4, GSK3B,
BCL2, MMP1, IRF2, YKT6, BMI1, NFE2L2, CYCS, PIK3CD, BIRC5, S100A6, BAX, AK1, RPS6KB1, MAPK1, ATF2, ABCB1, VEGFA, MAP2K7, CTSB, MAPK8, CHUK, SOD2, MMP3, SF3B1, EIF2A,
XBP1, SRC, TNFRSF10B, TNFRSF1A, CD83, PLCG1, GSS, IL6, KRT4, JUN, GPX1, CXCR4, MMP9, BCL6, NAA10, IFNG, CCDC25, FLG, MAP3K1, CCS, PDIA3, PROM1, STAT1, HLA-DRB1, BSG,
CD40, PCNA, MAP3K2, CREBBP, NDRG1, ICAM1, ABCC1, MAP1LC3A, XIAP, CDK5RAP3, PECAM1, KRT13, TXNRD2, BCL2L1, CHEK1, SOD1, IL2, MAPK14, EIF4A1, CASP2, CCNB1, PRDM1, ELOB, EIF4EBP1, PTPA,
EIF2AK2, EIF4E, CDC25C, AIFM1, CD86, FADD, CDKN2A, CXCL8, EIF5A, JAK1, MAPK10, SDC1, CD80, CD200, DDIT3, TNFRSF10A, CCNE1, DNPH1, CD34, CASP8, PSMD9, RPS6, CFLAR, ATM, ANXA5,
KRT5, GADD45A, MAPKAPK2, SQSTM1, TP53, BCL2L11, IKBKB
